Organism: Homo sapiens
Source: Harmonizome dataset Pathway Commons Protein-Protein Interactions
Set type: interacting protein
Association: protein-protein associations from low-throughput or high-throughput protein-protein interaction data
Measurement: association by data aggregation

Genes (21):
BTN3A1 BTNL8 CAVIN1 CD300LD CREBBP ELOA EP300 ESR1 FCRL4 GKN2 H3-4 H4C6 MUC6 PADI4 POLR2A PSMB9 RBM23 SIGLEC8 SRC UBQLN1 UBQLN4

Gene set: TFF1
trefoil factor 1. Members of the trefoil family are characterized by having at least one copy of the trefoil motif, a 40-amino acid domain that contains three conserved disulfides. They are stable secretory proteins expressed in gastrointestinal mucosa. Their functions are not defined, but they may protect the mucosa from insults, stabilize the mucus layer, and affect healing of the epithelium. This gene, which is expressed in the gastric mucosa, has also been studied because of its expression in human tumors. This gene and two other related trefoil family member genes are found in a cluster on chromosome 21. [provided by RefSeq, Jul 2008] (NCBI Entrez Gene Database, 7031)
Link: http://www.ncbi.nlm.nih.gov/gene/7031
